# alanine-tRNA ligase activity

Organism: Xenopus laevis
Source: Gene Ontology annotations
Aspect: molecular function
Evidence codes: IEA electronic annotation

Catalysis of the reaction: ATP + L-alanine + tRNA(Ala) = AMP + diphosphate + L-alanyl-tRNA(Ala).

Genes annotated directly (2):
- aars2.L (alanyl-tRNA synthetase 2, mitochondrial L homeolog): enables, IEA
- aarsd1.L (alanyl-tRNA synthetase domain containing 1 L homeolog): enables, IEA

Identifier: GO:0004813
Synonyms: alanyl-tRNA synthetase activity
Parent terms: is a aminoacyl-tRNA ligase activity
